# hypotrichosis-lymphedema-telangiectasia syndrome

Organism: Mus musculus
Source: Alliance of Genome Resources disease annotations
Evidence codes: IEA electronic annotation

A syndrome characterized by onset at birth or early childhood of progressive hypotrichosis, lymphedema, and telangiectasia that has material basis in homozygous or compound heterozygous mutation in the SOX18 gene on chromosome 20q13.33.

Associated genes (1):
- Sox18 (SRY (sex determining region Y)-box 18): implicated via orthology, IEA based on SOX18 (Hsa)

Identifier: DOID:0111361
Synonyms: HLTS
Parent terms: is a autosomal recessive disease; is a telangiectasis; is a syndrome; is a hypotrichosis; is a lymphedema
Child terms with annotated genes: hypotrichosis-lymphedema-telangiectasia-renal defect syndrome (1)
